vulvitis
Xenopus tropicalis, Alliance of Genome Resources disease annotations

A vulvar disease that is characterized by inflammation of the vulva.

Identifier: DOID:3901
Synonyms: vulvitides
Parent terms: is a vulvar disease
Child terms with annotated genes: vulvovaginitis (5)
Evidence codes: IEA electronic annotation

Associated genes (3):
- LOC105946938 (interleukin-1 beta-like): marker via orthology, IEA based on IL1B (Hsa)
- il1b (interleukin 1 beta): marker via orthology, IEA based on IL1B (Hsa)
- tnf (tumor necrosis factor): marker via orthology, IEA based on TNF (Hsa)

Further genes annotated to more specific terms (5):
- cxcl8a (C-X-C motif chemokine ligand 8a gene 1)
- cxcl8a.2 (C-X-C motif chemokine ligand 8a gene 2)
- mbl2 (mannose binding lectin 2)
- cxcl8b.2 (C-X-C motif chemokine ligand 8b gene 2)
- cxcl2 (C-X-C motif chemokine ligand 2)
